acyltransferase activity, acyl groups converted into alkyl on transfer
Mus musculus, Gene Ontology annotations

Catalysis of the transfer of an acyl group from one compound (donor) to another (acceptor), with the acyl group being converted into alkyl on transfer.

Identifier: GO:0046912
Synonyms: acyltransferase, acyl groups converted into alkyl on transfer; transferase activity, transferring acyl groups, acyl groups converted into alkyl on transfer
Parent terms: is a acyltransferase activity
Child terms with annotated genes: ATP citrate synthase activity (1); hydroxymethylglutaryl-CoA synthase activity (2); malate synthase activity (1); citrate synthase activity (2)
Aspect: molecular function
Evidence codes: IDA direct assay; IEA electronic annotation

Genes annotated directly (3):
- Acly (ATP citrate lyase): enables, IEA
- Cs (citrate synthase): enables, IDA PMID:18729827; IEA
- Csl (citrate synthase like): enables, IEA

Further genes annotated to more specific terms (3):
- Clybl (citrate lyase beta like)
- Hmgcs1 (3-hydroxy-3-methylglutaryl-Coenzyme A synthase 1)
- Hmgcs2 (3-hydroxy-3-methylglutaryl-Coenzyme A synthase 2)
